Organism: Danio rerio
Source: Alliance of Genome Resources disease annotations
Evidence codes: IEA electronic annotation

Associated genes (2):
- myl1 (myosin, light chain 1, alkali; skeletal, fast): implicated via orthology, IEA based on MYL1 (Hsa)
- mylz3 (myosin, light polypeptide 3, skeletal muscle): implicated via orthology, IEA based on MYL1 (Hsa)

Disease: congenital myopathy 14
A congenital myopathy that is characterized by onset of severe muscle weakness apparent at birth and sometimes in utero and that has material basis in homozygous mutation in the MYL1 gene on chromosome 2q32. Affected infants have difficulty breathing independently and usually require mechanical ventilation for variable lengths of time.
Identifier: DOID:0081346
Synonyms: CMYO14; CMYP14; Congenital Myopathy with Fast-Twitch (Type ii) Fiber Atrophy; congenital myopathy with reduced type 2 muscle fibers; MYL1-RELATED CONDITION; MYOFTA
Parent terms: is a autosomal recessive disease; is a congenital myopathy; is a atrophic muscular disease
